Organism: Mus musculus
Source: miEAA, miRWalk GO mature

microRNAs (4):
- mmu-mir-483
- mmu-miR-125b-5p
- mmu-miR-351-5p
- mmu-miR-298-5p

microRNA set: GO0001775 cell activation
